Organism: Homo sapiens
Source: ChEA3 tissue library, osteoblast
Content: genes co-expressed with the factor in samples of this tissue

Co-expressed genes (300):
EIF4G2, AHCTF1, CCNJ, PUS7, OBI1, API5, NAA15, UBQLN1, SELENOI, BCLAF1, FAM168B, UBE3C, NAA25, TOMM70, MED1, SENP1, PRPF40A, YME1L1, PBRM1, XPO4, POLR1F, CAMSAP1, CTCF, CBL, PRKAR2A,
CUL1, ZBTB39, NCBP1, DDX21, HNRNPR, GTF3C4, TAF5L, WDR82, CASP8AP2, PURB, WDR3, ZNF180, KPNB1, SYNCRIP, CHD1, AGK, NUP58, TOP2B, FBXO45, BZW1P2, USP13, ZNF678, CCDC88A, NUP153, KIF1B,
GUF1, IREB2, THAP12, URB2, DLAT, CDC42SE2, MTMR12, YWHAZ, DHX9, NRAS, ARCN1, NOL10, GPATCH11, AFG3L2, MYB, ZNF551, SMARCAD1, DNM1L, ZBED4, RIF1, RBM27, ARMC1, QSER1, CHML, ZNF823,
RP11-381E24.1, ZNF507, CHUK, CUL2, TNPO3, KIF2A, ALKBH8, GNL3, SIRT1, ZKSCAN2, MAPK6, BEND3, HMGXB4, BAG5, NUP50, CDYL2, TAF2, PDIK1L, SLC25A15, UBE2G1, C4orf46, MED14, SASS6, STK39, RNGTT,
ABCE1, ELOVL4, CTDSPL2, MRPS31P4, PDS5B, JADE3, HEATR1, ZBTB6, CKAP5, TOMM20, TPM4, LRRC40, G3BP1, UTP20, GEN1, ZNRF3, MAGI3, ZNF443, CAPRIN1, HOMER1, RRN3, RANBP6, RNF4, OPA1, LARP4B,
KAT6A, ADNP2, CEP97, CEP135, ALG10B, USP14, TMED8, OSBPL11, RRP1B, CDC27, SMCHD1, NRIP1, AGPS, BMS1, WNK3, RINT1, CBX5, CPAP, HEATR3, GAREM2, GNAI3, SDE2, ADNP, NUDT11, ZNF146,
LIN54, POLR3B, TUBGCP3, NFYA, CDC14A, SMC3, NLN, ZBTB24, USP37, YOD1, AL022067.1, SMC6, SLC35B4, GSPT1, ZNF518B, TRUB1, ZNF184, PPP4R1, PAK2, POP1, PUM2, ICE1, ISY1-RAB43, HIPK1, PLEKHF2,
LTN1, DDX18, ZNF280B, PTBP3, RFC1, CCNY, AZIN1, KPNA3, CALM1, GNPNAT1, ANAPC1, CASP2, EXOC5, PIGW, XPO7, USP7, MTMR9, MAPK1, GNL3LP1, UBR7, MTF2, NAF1, CNOT1, KLHDC10, DCAF1,
ZNF473, CNOT9, GOLT1B, PRDM4, PDE7A, GALNT4, ACTR2, ANXA2, WRN, NEDD1, SLC36A4, CUL5, DPY19L1, SUPT16H, CTC-359D24.3, UHMK1, AMMECR1, U2SURP, PDS5A, UBR1, CSNK2A1, SLF2, PIGA, ZNF730, CNOT6,
SSR1, AMD1, SCML2, MIER3, ALG10, FCF1P2, POT1, SRSF1, TOPBP1, SMAD5, GEMIN5, YWHAH, IPO5, YWHAG, SLC30A9, KDELR2, SOX11, ARFGAP3, IBTK, CAPZA1, ZBTB18, PI4K2B, BAZ1B, SACS, DDX20,
ABRAXAS2, CCDC47, NAA50, RMI1, E2F3, ZNF629, FBXO28, PPP1R8, ABCB10, CNTF, PODXL2, ELOA, TCERG1, PSMD1, ZFP1, OSBPL6, AP1G1, SHLD2, CDC42, OGFOD1, CWC22, TASOR2, ARL5B, NIN, UBE3A,
SEC23A, PPP2R5E, DHX57, STK26, AP3B1, GLYAT, EPC2, NUCKS1, SETD2, FAR1, ARMCX5, ELF4, METTL4, PPP3R1, RDX, KRAS, MSN, RNF34, AADAT, ZNF833P, USP1, CS, KPNA1, CDK12, WAPL

Transcription factor: ZNF92 (zinc finger protein 92)
